# mes-4 (Histone-lysine N-methyltransferase mes-4)

Organism: Caenorhabditis elegans
Source: TFLink, small- and large-scale evidence

Targets (1):
- his-48 (putative histone H2B 4)
